Sphodromantis sp.: curated Gene Ontology annotations
Source: UniProt-GOA
Evidence codes: ISS sequence or structural similarity

plasma membrane (cellular component, GO:0005886)
- P35362 (Rhodopsin): located in, ISS
